Organism: Candida albicans SC5314
Source: Gene Ontology annotations
Aspect: biological process
Evidence codes: IEP expression pattern; IMP mutant phenotype

Genes annotated directly (3):
- PBS2 (mitogen-activated protein kinase kinase): acts upstream of or within, IMP PMID:15817773
- SSK2 (mitogen-activated protein kinase kinase kinase): acts upstream of or within, IMP PMID:17804815
- MKC1 (mitogen-activated serine/threonine-protein kinase): acts upstream of or within, IEP PMID:15800048

Further genes annotated to more specific terms (3):
- HOG1 (mitogen-activated protein kinase)
- SKO1 (Sko1p)
- MKK2 (mitogen-activated protein kinase kinase)

GO term: stress-activated protein kinase signaling cascade
The series of molecular signals in which a stress-activated protein kinase (SAPK) cascade relays a signal.
Identifier: GO:0031098
Synonyms: SAPK signaling pathway; SAPK signalling pathway; stress-activated protein kinase signaling pathway; stress-activated protein kinase signalling pathway
Parent terms: is a cellular response to stress; is a intracellular signal transduction
Child terms with annotated genes: stress-activated MAPK cascade (4)
